Wnt signaling pathway
Homo sapiens, Gene Ontology annotations

The series of molecular signals initiated by binding of a Wnt protein to a frizzled family receptor on the surface of a target cell and ending with a change in cell state.

Identifier: GO:0016055
Synonyms: frizzled signaling pathway; frizzled signalling pathway; Wg signaling pathway; Wg signalling pathway; Wingless signaling pathway; Wingless signalling pathway
Parent terms: is a cell surface receptor signaling pathway
Child terms with annotated genes: non-canonical Wnt signaling pathway (48); canonical Wnt signaling pathway (76)
Aspect: biological process
Evidence codes: IBA biological aspect of ancestor; IDA direct assay; IEA electronic annotation; IMP mutant phenotype; ISS sequence or structural similarity; NAS non-traceable author statement; TAS traceable author statement

Genes annotated directly (27):
- ARL6 (ARF like GTPase 6): involved in, IMP PMID:20207729
- CD24 (CD24 molecule): involved in, NAS PMID:16532032
- CELSR2 (cadherin EGF LAG seven-pass G-type receptor 2): involved in, ISS; IEA
- CPE (carboxypeptidase E): involved in, IDA PMID:22824791
- CSNK1A1 (casein kinase 1 alpha 1): involved in, TAS
- DDX3X (DEAD-box helicase 3 X-linked): involved in, IMP PMID:26235985
- FERMT2 (FERM domain containing kindlin 2): involved in, IMP PMID:22699938
- FZD2 (frizzled class receptor 2): involved in, IMP PMID:29276006
- FZD4 (frizzled class receptor 4): involved in, IEA; ISS (occurs in hippocampal neuron)
- GPC4 (glypican 4): involved in, IMP PMID:29276006
- GSK3B (glycogen synthase kinase 3 beta): involved in, IMP PMID:18156211
- KLHL12 (kelch like family member 12): involved in, IMP PMID:20970343; IEA
- LRP6 (LDL receptor related protein 6): involved in, IDA PMID:11357136
- NXN (nucleoredoxin): involved in, IMP PMID:29276006
- PKD1 (polycystin 1, transient receptor potential channel interacting): involved in, IDA PMID:27214281
- PKD2 (polycystin 2, transient receptor potential cation channel): involved in, IDA PMID:27214281
- PLCG2 (phospholipase C gamma 2): involved in, TAS PMID:18784435
- PORCN (porcupine O-acyltransferase): involved in, ISS
- RAC3 (Rac family small GTPase 3): involved in, IMP PMID:29276006
- SFRP1 (secreted frizzled related protein 1): involved in, ISS; IEA
- STRN (striatin): involved in, IMP PMID:18502210; IBA
- USP34 (ubiquitin specific peptidase 34): involved in, TAS
- VPS35 (VPS35 retromer complex component): involved in, NAS PMID:24115276
- WNT1 (Wnt family member 1): involved in, IEA; ISS (part of Spemann organizer formation) PMID:9192640
- WNT16 (Wnt family member 16): involved in, IMP PMID:19951988; IEA
- WNT5A (Wnt family member 5A): involved in, IDA PMID:20034610; IEA
- WNT7B (Wnt family member 7B): involved in, IEA; ISS

Genes annotated directly: involved in, IEA (40):
- RNF146 (ring finger protein 146)
- NDP (norrin cystine knot growth factor NDP)
- DRAXIN (dorsal inhibitory axon guidance protein)
- WNT11 (Wnt family member 11)
- ROR1 (ROR family WNT receptor 1)
- PRICKLE1 (prickle planar cell polarity protein 1)
- TCF7 (transcription factor 7)
- DVL1 (dishevelled segment polarity protein 1)
- MIR224 (microRNA 224)
- DVL2 (dishevelled segment polarity protein 2)
- DRD2 (dopamine receptor D2)
- WNT8A (Wnt family member 8A)
- KREMEN1 (kringle containing transmembrane protein 1)
- C12orf43 (chromosome 12 open reading frame 43)
- WNT3A (Wnt family member 3A)
- WNT10A (Wnt family member 10A)
- APC2 (APC regulator of Wnt signaling pathway 2)
- DIXDC1 (DIX domain containing 1)
- TCF7L1 (transcription factor 7 like 1)
- CCN3 (cellular communication network factor 3)
- WNT3 (Wnt family member 3)
- KREMEN2 (kringle containing transmembrane protein 2)
- WNT9A (Wnt family member 9A)
- WNT2 (Wnt family member 2)
- WNT4 (Wnt family member 4)
- LEF1 (lymphoid enhancer binding factor 1)
- WNT8B (Wnt family member 8B)
- DVL3 (dishevelled segment polarity protein 3)
- WNT7A (Wnt family member 7A)
- WNT10B (Wnt family member 10B)
- DLX3 (distal-less homeobox 3)
- WNT2B (Wnt family member 2B)
- DVL1P1 (dishevelled segment polarity protein 1 pseudogene 1)
- WLS (Wnt ligand secretion mediator)
- WNT6 (Wnt family member 6)
- WNT9B (Wnt family member 9B)
- WNT5B (Wnt family member 5B)
- TCF7L2 (transcription factor 7 like 2)
- MIR32 (microRNA 32)
- APC (APC regulator of Wnt signaling pathway)

Complexes and other annotated entities (3):
- Hsa-Mir-224_pre stem-loop: involved in, IEA
- PKD1-PKD2 Polycystin complex: involved in, IDA PMID:27214281
- Hsa-Mir-32_pre stem-loop: involved in, IEA

Further genes annotated to more specific terms (61):
- ADGRA2 (adhesion G protein-coupled receptor A2)
- ARHGEF19 (Rho guanine nucleotide exchange factor 19)
- AXIN2 (axin 2)
- BCL9 (BCL9 transcription coactivator)
- BCL9L (BCL9 like)
- CAV1 (caveolin 1)
- CCDC88C (coiled-coil and HOOK domain protein 88C)
- CDC42 (cell division cycle 42)
- CELSR1 (cadherin EGF LAG seven-pass G-type receptor 1)
- CELSR3 (cadherin EGF LAG seven-pass G-type receptor 3)
- CSNK1E (casein kinase 1 epsilon)
- CTNNB1 (catenin beta 1)
- CTNNBIP1 (catenin beta interacting protein 1)
- DAAM1 (dishevelled associated activator of morphogenesis 1)
- DISC1 (DISC1 scaffold protein)
- EDN1 (endothelin 1)
- EDNRA (endothelin receptor type A)
- EDNRB (endothelin receptor type B)
- EP300 (EP300 lysine acetyltransferase)
- FOXD1 (forkhead box D1)
- FRAT1 (FRAT regulator of Wnt signaling pathway 1)
- FRZB (frizzled related protein)
- FZD1 (frizzled class receptor 1)
- FZD10 (frizzled class receptor 10)
- FZD3 (frizzled class receptor 3)
- FZD5 (frizzled class receptor 5)
- FZD6 (frizzled class receptor 6)
- FZD7 (frizzled class receptor 7)
- FZD8 (frizzled class receptor 8)
- FZD9 (frizzled class receptor 9)
- GATA3 (GATA binding protein 3)
- JUP (junction plakoglobin)
- KLF4 (KLF transcription factor 4)
- LRP5 (LDL receptor related protein 5)
- LRRK2 (leucine rich repeat kinase 2)
- MAGI2 (membrane associated guanylate kinase, WW and PDZ domain containing 2)
- MYOC (myocilin)
- NLK (nemo like kinase)
- NR4A2 (nuclear receptor subfamily 4 group A member 2)
- PRICKLE2 (prickle planar cell polarity protein 2)
- PYGO1 (pygopus family PHD finger 1)
- PYGO2 (pygopus family PHD finger 2)
- RAB5A (RAB5A, member RAS oncogene family)
- RAC1 (Rac family small GTPase 1)
- RARG (retinoic acid receptor gamma)
- RECK (reversion inducing cysteine rich protein with kazal motifs)
- RHOA (ras homolog family member A)
- RYK (receptor like tyrosine kinase)
- SFRP2 (secreted frizzled related protein 2)
- SFRP4 (secreted frizzled related protein 4)
- SFRP5 (secreted frizzled related protein 5)
- SIAH1 (siah E3 ubiquitin protein ligase 1)
- SIAH2 (siah E3 ubiquitin protein ligase 2)
- SMAD7 (SMAD family member 7)
- SMURF1 (SMAD specific E3 ubiquitin protein ligase 1)
- SMURF2 (SMAD specific E3 ubiquitin protein ligase 2)
- SNAI1 (snail family transcriptional repressor 1)
- TIAM1 (TIAM Rac1 associated GEF 1)
- TMEM67 (transmembrane protein 67)
- VANGL1 (VANGL planar cell polarity protein 1)
- VANGL2 (VANGL planar cell polarity protein 2)
